Gene set: inhibitor
Species: Homo sapiens
Database: Harmonizome dataset GeneRIF Biological Term Annotations
Set type: biological term
Association: gene-biological term associations from literature-supported statements describing functions of genes
Measurement: association by literature curation

Genes (1262):
STX6, CD55, MAPKAPK2, CX3CL1, HMGB1, MIR27B, PDK4, RAPGEF3, BDNF, SIGIRR, HESX1, ALCAM, BTRC, IL2RG, PDE4B, S1PR2, MELK, LTF, ABCA1, SYK, DYNC1I1, SPHKAP, NEDD8, IL15, MIR200A,
ID4, TGFB2, TRIM5, BCR, RELA, CLCA2, RASSF1, CD59, LACRT, KLK12, NAMPT, APOF, DCAF1, XIAP, EID3, PIAS3, PARP1, TSC2, APP, SPINT2, CDK9, IL17D, SERPINB9, CSNK1G2, RAD23B,
EIF4E, ACVR1, SERPINA1, TP63, ADAMTS13, PDCD6IP, BMP2, MAOB, FAAH, SUV39H1, FGFR1, HPN, SLC6A2, PLA2G4A, GGH, ABCG2, CTSB, MIR1275, CXCR4, PF4, UBC, PI3, ALOX15B, TET1, TRPV5,
STIM2, TRPV4, MMP2, CD40, BIRC2, ECE1, CXADR, CDK7, MAD1L1, ALOX5AP, PRKCD, SLPI, MIR9-1, SERPING1, TIPE2, CA4, ITCH, CYP1A2, FOXP3, RASSF5, PDE2A, HSP90AB1, CAPN2, HDAC2, LYPLA1,
IRF3, TLR2, WFDC2, STIP1, TBXAS1, DYRK1B, LMNA, F3, SENP8, ERBB2, CDKN1B, CDK6, SLC15A1, SPINK6, RTN4R, HMGCL, TGFB1, IFNB1, CD63, TP53BP2, CASP7, RGS2, PTGDS, TCF3, CTLA4,
FBXO5, PTX3, EGLN1, HNF1B, CTSD, GRM3, BMPR1A, GADD45A, CDH5, GZMB, SERPINA5, LEP, YBX1, CFLAR, SERPINF2, PDCL, MIF, PDLIM5, TNK2, GLS, SRCIN1, ALK, HBG1, PRNP, CSTA,
SOCS3, SEMA3F, EIF4G1, KDM2A, CPB2, HSPB1, CCR5, VTN, AXIN1, GSPT1, PRSS1, RTN4RL2, DDIT4, MMP9, TSC22D3, SLCO1B1, CDKN3, CRYAB, MAP2K1, PRKAA2, HAVCR1, GIP, TP73, CYP2D6, NR3C2,
FST, PTK2B, TNFSF10, GPR50, IFIT2, NAA10, MALT1, PIN1, INSR, FAAH2, CIB1, PRKCB, CYP1A1, CHEK2, ANGPT2, MIR221, TF, MMP16, MAP2K2, DPP8, MGAM, THBS1, CASP9, SEMG2, DMP1,
PDE7A, PCSK6, RPS19BP1, PROZ, WWOX, IFT54, ADAM15, CD82, TGFBR2, KDR, WNT5A, PID1, ESR2, PDGFRB, IL1B, GPSM1, EPO, ARHGAP35, PAPPA, WEE1, PIK3CG, CAV1, GLI1, TIGIT, BAX,
RXFP2, MIR29B1, TXNRD1, UBE2I, PDCD4, NF2, HDAC8, DHFR, PUS1, REN, ARF1, USP14, KEAP1, PCNA, SDC1, PDE3B, SOX4, PROC, SLC30A1, PDE9A, TPP1, PRLR, SEMG1, SLC36A1, BCL2L1,
H3-4, BUB1, NTN1, F8, PTPN11, CDC25A, ADAMTS15, F5, IL2, OSGIN1, KLK5, HOTS, CIP2A, CLCN2, EPOR, LAMC2, SPINK1, MBNL3, IL37, CXCL8, ANGPTL3, PIK3CA, SIRT2, HTRA2, BIRC5,
ZMYM4, QPRT, A2M, SERPINC1, MIR122, TNFRSF10B, IGFBP1, DNAJC3, AGXT, TMBIM6, BSG, ADAMTS5, IL2RA, EIF4G2, NRG1, RET, RNF41, MESD, MSI1, ITGB5, BANF1, SRC, APOBEC3G, BTK, PDGFB,
GRN, PNPLA6, RAD51, MIR199B, TERF1, ROS1, FNTB, PADI4, NAPRT, CTSS, CAST, ADAMTS1, HSPA9, RPS6, GLS2, ITM2B, PTPN1, GDF3, PARP2, SOAT1, OSM, S1PR1, SMAD3, FRMD7, IL17A,
TTK, RHOA, ELN, WFDC1, FCGR1A, SVIP, F10, AKT1S1, BIRC3, SPRY2, ITGB1, BCL2L2, SKP1, MAPK3, SRR, ID2, TRPM7, PLAT, RHOB, SP1, IFNG, PCSK9, NOTCH1, MEP1A, PEBP1,
IL22, SIRT3, SOD1, DCLK1, SIGMAR1, RHOH, ATXN3, PPID, DMPK, CHKA, ITGA2B, TYR, RPS6KA3, CASP8, PML, MMP13, F8A1, DPP9, FOXO3, RND3, HMOX1, PRTN3, MAPK12, BACE2, TFPI2,
TGFBR3, IL13RA1, ULBP1, BRCA1, PGRMC2, SRSF1, CST6, OXT, PPP1R2B, KLF4, SEMA6A, PPARG, STC2, PIAS4, NR4A1, PPM1D, STAT1, SPINK7, CAPN1, CASP2, PFN1, PTTG1, HRAS, CSF1R, SERPINE2,
CD28, PAK2, CACYBP, DIABLO, NDRG1, CD47, JUND, DPP4, CCN2, EGR1, ANG, PDE5A, PPP2R1B, IL27RA, FGF7, WRN, DNMT1, NOL3, HNRNPA1, ABCC1, ANP32A, FADD, APC, PNMT, IMPDH2,
ERRFI1, ACHE, A4GALT, AGT, NDRG2, IGFBP5, CAPN10, AIP, SPRY1, SMAD7, NFKB1, ABCC10, PTEN, RHEB, RPSA, CYP3A4, TMPRSS6, HLA-DRB1, RECK, BATF, MUC1, TUSC2, ARG2, GADD45G, TBC1D10C,
IGFBP6, LYZ, LILRB1, MGAT5, SLIT2, EML4, PDPK1, MAP3K8, CST7, PAX3, FANCA, CHGA, SELENOW, OTUB1, MAF1, DCXR, LCK, PDIA3, MITF, PLN, MEN1, KCNA1, KCTD1, BAD, CASP3,
EWSR1, KLF2, CYP19A1, SPINT3, CNN2, ALOX15, MIR101-1, ST14, EIF2AK3, NLRP10, SLC15A2, TAS1R2, MAP3K11, GP1BA, TRPC3, PXN, RAB11A, HSPD1, CDK5R1, PIM2, HTRA1, YWHAQ, CR1, P2RX7, ITGA2,
MYBL2, C1S, TP53, MYO18B, CTSH, LGALS1, AFP, TWIST1, BIRC7, BMP7, C4A, CYP2A6, ALAD, MIR132, PRKDC, TFPI, MMP10, SLC6A11, CYP24A1, PRKAA1, ROCK1, HBP1, MIR1301, CLTC, NFE2L2,
CD58, CPB1, KHDRBS1, MYC, CLDN4, IL6, NOS3, SOX9, PDGFA, PRDX1, KIR3DL1, PTGS2, DKK1, DES, CRIM1, SNAI1, IRF2, MKI67, RUNX2, ERBB3, TRPA1, RPL11, SFRP4, KLF6, TLR4,
CYC1, PREP, XDH, PSPH, PRKACA, ATM, UNC5CL, FAS, VWF, C5, CIRBP, ENTPD2, PPP1R13L, PTGS1, ADAMTS2, PDGFRA, FKBP8, GNAI1, CDK11B, ESPL1, ABCE1, DEFB103B, TGFBR1, EIF2S1, PAH,
GMEB1, IGFBP7, HCK, ARHGDIB, ANAPC1, CHRD, TRIM39, FCGR2A, AURKB, PPIA, LGALS9, CXCR6, MYD88, SERPINA4, PTPN6, ACE, MEOX2, OPRPN, ITGB3, PPP1R2, BCL3, PLG, BAMBI, VSIG4, RAP1GAP,
P2RY6, ADH5, CDKN2A, IL18BP, PRSS3, FGA, MYH9, CST3, PTPRC, CD226, ZC3H12C, DOK1, CTSL, NCOA3, KLK7, BRAF, IDH1, NFATC4, TICAM1, AMFR, NOX1, PSEN1, HNF4A, RELB, TOPORS,
S100A11, THBD, INSL3, SDC4, LILRB4, MAPK14, FLT1, PSMA3, PRMT3, KCNA4, NEWENTRY, SUMO1, AAK1, PTK6, ITGA7, ADAMTS9, ENPP2, KL, IGFBP3, SMN2, CEACAM1, GBF1, FUS, PROS1, KLK14,
CSTB, RPS27, RAP2A, LCN2, ATP2A2, ANXA5, PEPD, HINT1, ITIH1, MMP14, RRM1, APOE, APOC1, TNFSF15, BTG2, FASLG, UCHL3, STC1, APEX1, CCN1, ARF6, MMP28, MGP, P2RY12, IKBKE,
HEXIM1, ANGPT1, AHR, DLK1, MAPK8, NAE1, SOSTDC1, MATN1, HNRNPD, IL10, SPHK2, FOXO1, MAFG, MTOR, CCAR2, CASP10, RIGI, FGF23, FGFR3, MIR27A, MMEL1, GTF3C1, ICAM1, RGMA, SNCA,
PRDX5, CD34, VGLL3, CALM1, GCG, RAF1, CREBBP, TXN, MAPT, PAXIP1, TNFSF9, CEBPB, MIR19A, LPA, CASP1, MAPK1, PHB1, ELANE, POU2F1, KPNA2, LRRK2, IGF1, F12, CDC42, DLL1,
SPDEF, AKR1B1, WNK4, KIT, BCL10, SNPH, AURKA, PLA2G2A, PDPN, STUB1, AKR1C3, OAZ1, CSE1L, TAS1R3, MMP3, SVIL, FGF2, DAB2IP, PKM, GNAS, BACE1, BUB1B, HGFAC, ADGRB1, MIR146A,
TIMP1, NFKBIA, EIF2AK4, NAIP, ITIH4, JAK1, NOS2, CPA4, COL4A6, CHKB, DEPTOR, PPP1R14C, SCNN1G, HDAC6, CD274, RIPK3, BCL6, ITGAV, GDI2, IL4, APOB, SLC4A1, IL27, CTNNB1, RB1,
TOP2A, SPINK5, LAT, SKP2, MMP1, KLF5, PRL, VEGFA, BCHE, IL15RA, UBQLN1, HSD3B2, HDAC3, AMY1A, F13A1, MAP2K7, POLH, CD44, BIRC8, ALDH1A1, FGB, INCA1, AVEN, PIK3CB, STK3,
APCDD1, CBS, CCR2, PRKAR1A, CLEC4G, PPARA, MAD2L1, KLLN, HSPA4, GDNF, IL11, PNLIP, C3, MSH2, JUNB, LCOR, RNASE2, SHH, NQO2, ZNF205, TRIM33, ABL1, TIMP3, CARD9, ESR1,
NR0B2, BPGM, LGALS7, PGR, PLAUR, SH2B3, GAS1, KPNA1, SEPTIN4, STAT6, UBE3C, DTL, AKT2, MIR21, MIR125B1, JAK2, PRPS1, SERPINB1, JUP, NRAS, SOX17, ADAM17, PFKFB3, HAMP, RNASE7,
PIM1, CDKN1A, BAG2, SFRP1, IL6R, SIRT1, SMAD4, BARD1, IRF1, PDE3A, SALL4, ING1, ATP5IF1, MICA, SHOC2, PNP, SLC5A2, IGFBP2, PTK2, F7, MPRIP, F2, NGB, QPCT, BCL2,
BMP15, FGR, AMBP, SLC6A6, GMNN, ADIPOQ, CLDN11, INS, BMPER, AHSG, CSNK2A1, SLC7A11, CTSV, ICOSLG, CDKN1C, SAA1, FURIN, RIPK1, ZFP36, MAP3K5, MUC5AC, CDC25C, RAG2, RPS6KB1, HSP90AA1,
FPR2, HAS2, DBI, MIR130A, FN1, FGFR2, MGMT, MMP8, FES, PLIN3, SPHK1, KLK6, KLKB1, PPARGC1A, CDK1, TDG, VIM, TNFAIP3, PNPLA4, TIMP4, IKBKG, C5AR1, PKD1, GRAP2, TXNIP,
C19orf33, BMX, CYP3A5, NRF1, LEF1, ADGRB3, GDF9, SMARCB1, LRP6, DGAT1, KISS1, CDKN2D, JAK3, LYN, TPSAB1, CST2, DAXX, RCAN1, CCND3, RNH1, BAK1, F9, HSPA1A, ABCB1, PRKAB1,
ING5, FHL2, MEP1B, RRM2, CLMP, CYTH2, PA2G4, CETP, LOXL1, ACACB, CAMKK2, TRAF1, ENDOG, TNFSF11, KDM1A, IAPP, SPAG11B, VHL, KIF11, PKD2, HAO1, IL18, CHFR, DCC, PLK1,
NPM1, HABP2, HSD11B1, HGF, BRCA2, SLC6A3, CDKN2B, INHBA, MIR452, CHRM3, OLIG2, TCF7L2, MUC4, FLT4, RNASEK, STAT5A, LY9, KCNQ1OT1, SRA1, CTSC, CAMK2N2, LRP1, MMP12, GADD45GIP1, HSPA1B,
F11, KRAS, FRS3, AKT1, PSAP, CTNNBIP1, TPT1, KMT2A, CCDC50, XPO1, SLC14A1, IL16, TRIM40, PPP2R2C, VCAN, IL13, IL23A, MTHFR, KPNB1, NPEPPS, ID1, GSK3B, CREB1, AKAP7, PANX1,
CMA1, IKBKB, NAT1, CCND1, NAA50, HSD3B1, AKR1B10, FOS, MAP3K7, FIP1L1, IGF2, HDAC9, DACH1, SLC18A2, TRPV2, SPINT1, SERPINB5, CTSG, SET, GABPB1, MS4A1, CCNB1, CDKN2C, ARHGEF3, MIR200C,
YY1, CDK4, ZNF148, MCL1, PICK1, VEGFC, GZMM, SOX2, GSTP1, UCHL5, GYPA, CDX2, HPSE, HIF1A, DDIT3, MTAP, ADAM33, LGALS2, TICAM2, RTN4, KDM8, CDC6, MRAP2, PRDX3, SERPINB13,
DERL1, IP6K1, IHH, TLR3, MIR17, ENAH, VCAM1, TTR, PDE4D, DHX58, STAT5B, IFIH1, IGF1R, SERPINI1, SLC6A13, PINX1, CRH, SELP, JUN, AR, TIMP2, CCL2, SRF, TET2, PTP4A3,
ID3, SERPINA10, CDC37, NANOG, MIR217, HLA-DQB1, NR3C1, IL1A, UGT1A8, IRS1, CYP2E1, ZAP70, THBS2, SKIL, SERPINA3, HGS, DOCK1, TNFSF13B, PLA2G10, MIR196A1, STK11, MAGED1, TFF1, FGF1, ECSCR,
NTRK2, VDR, HPGDS, C4BPB, TFRC, C1QBP, MDM2, MET, CXCL12, CKAP4, CYCS, DYNC2I2, PINK1, FKBP1A, ZNHIT1, TNFRSF1A, PSMC5, HDAC1, RNF115, MIR25, TNF, TK1, AURKC, CD177, CNOT12,
SMO, NUCB1, MPO, FLT3, SPRED3, PECAM1, CSF2, CDK2, MAOA, MIR20B, IL1RN, ING4, TNFRSF9, STAT3, KLK1, HM13, TP53BP1, C4BPA, PLAU, PRKN, BCL2L11, VAV1, HTRA3, ARHGDIA, GSN,
HSP90B1, PCYT1B, IDO1, ABCA3, TTBK1, CUL4A, TGM2, NOXA1, SERPINB2, ACE2, FANCD2, CYP2C19, TUBB6, APIP, CA2, PDE4A, NPC1L1, XBP1, MIR150, MIR126, EGLN2, HSD17B1, NFKBIZ, CDC20, HPGD,
LSS, VCP, FCN2, FLG, RASGRF1, CYP2C8, E2F1, BST2, SDCBP, FABP3, NQO1, INPP4B, IHG1, GPSM3, RNASEL, PIAS1, PRKCA, KRT19, ASAH1, AIFM1, EIF2A, SERPINE1, CDH1, CHEK1, TEK,
MASP1, OTX2, SFTPD, COX10, USF1, PPP1R1B, SLC6A4, UGT1A9, SLC29A1, CD38, MAP3K4, MIR181A2, TNFRSF11B, TGFB3, THNSL2, EGFL7, IFNA1, EGFR, DDB1, PAK4, SOD2, NDUFA13, MIR96, ADGRG1, PTGES,
RAB14, DYRK1A, MME, PROX1, RAC1, TERT, FNTA, CRP, CYP51A1, ADAM10, TLR9, KLK13
